Organism: Homo sapiens
Source: DSigDB
Evidence: PubChem bioassay activity

Targets (9):
- CSF1R (colony stimulating factor 1 receptor): 3.4 uM
- FLT1 (fms related receptor tyrosine kinase 1): 7.5 uM
- FLT3 (fms related receptor tyrosine kinase 3): 0.63 uM; None 2.6 uM; None 2.7 uM; None 8.8 uM
- KDR (kinase insert domain receptor): 8.1 uM
- KIT (KIT proto-oncogene, receptor tyrosine kinase): 1.7 uM; None 2.0 uM; None 3.8 uM
- MUSK (muscle associated receptor tyrosine kinase): 10.0 uM
- PDGFRA (platelet derived growth factor receptor alpha): 4.2 uM
- PDGFRB (platelet derived growth factor receptor beta): 1.9 uM
- YES1 (YES proto-oncogene 1, Src family tyrosine kinase): Potency 4.8732 uM

Compound: Linifanib
